PLEC (Homo sapiens): relations recorded in MSigDB transcription factor motif sets

PLEC has its expression controlled by BACH1; BACH2; ESR1; ESRRA; ETS2; FOXJ2; FOXL1; HNF1A; HNF4A; HSF1; HSF2; ITGAL; JUN; LEF1; LMO2; MAFG; MAZ; MTF1; MYOD1; NFE2; NFE2L1; NFE2L2; NR2F2; PAX2; PAX3.
PLEC has its expression controlled by PAX4; POU2F1; POU3F2; PPARA; REPIN1; RFX1; SMAD4; SP1; STAT5B; TBP; TCF3; TFAP4; TFCP2; ZEB1.